Kinome_2407
Homo sapiens, DSigDB

Evidence: kinase inhibitor profiling, Roche panel

Targets (1):
- ROCK1 (Rho associated coiled-coil containing protein kinase 1): Ki 12.5893 nM
